# VHL (von Hippel-Lindau tumor suppressor)

Organism: Homo sapiens
Source: TFLink, small- and large-scale evidence

Targets (21):
ANGPT2, AR, BHLHE40, CA12, CA9, CCND1, CDKN1B, CDKN1C, COL4A2, CXCR4, DAB2, HIF1A, IGF1R, KLF10, NMU, SPARC, TCF4, TCF7L2, TFRC, TP53, VEGFA
